Relations of Homo sapiens AGAP3 in curated interaction databases, through Pathway Commons

AGAP3 interacts with AGAP1 (BioGRID) [PMID 35271311]; AHCYL1 (BioGRID) [PMID 35271311]; ARF6 (BioGRID) [PMID 34079125, 35844135]; ARHGAP22 (IntAct/BioGRID) [PMID 28514442, 33961781]; ARHGAP24 (BioGRID) [PMID 36168627]; BRD3 (BioGRID) [PMID 31753913]; C12orf57 (BioGRID) [PMID 35271311]; CALM1 (BioGRID) [PMID 33961781]; CALM2 (BioGRID) [PMID 33961781]; CALM3 (BioGRID) [PMID 33961781]; CCNF (BioGRID) [PMID 36114006]; CD6 (BioGRID) [PMID 33961781]; CEP135 (IntAct) [PMID 35709258]; CETN2 (BioGRID) [PMID 33961781]; CFTR (IntAct) [PMID 36012204]; CLIP1 (BioGRID) [PMID 34079125]; DCTN1 (BioGRID) [PMID 35271311]; EEF1AKMT3 (BioGRID) [PMID 33961781]; ESR1 (IntAct/BioGRID) [PMID 31527615]; ESR2 (BioGRID) [PMID 29509190]; FGF12 (BioGRID) [PMID 33961781]; FKBP6 (IntAct/BioGRID) [PMID 26186194, 28514442, 33961781]; FLCN (IntAct/BioGRID) [PMID 28514442, 33961781]; GPR156 (IntAct/BioGRID) [PMID 28514442, 33961781]; HERC2 (BioGRID) [PMID 25476789].
AGAP3 interacts with HNRNPCL2 (BioGRID) [PMID 33961781]; HNRNPL (BioGRID) [PMID 28611215]; HOXA1 (IntAct/BioGRID) [PMID 21653829]; HSCB (IntAct/BioGRID) [PMID 28380382]; HSPA8 (BioGRID) [PMID 33961781]; HSPB1 (IntAct/BioGRID) [PMID 25277244]; HUNK (IntAct/BioGRID) [PMID 33961781, 35914814]; JPH4 (IntAct/BioGRID) [PMID 28514442, 33961781]; JUN (IntAct) [PMID 25609649]; KBTBD7 (IntAct/BioGRID) [PMID 28514442, 33961781]; LAMP1 (BioGRID) [PMID 34079125]; LZTS2 (IntAct/BioGRID) [PMID 28514442, 33961781]; MAPK1 (IntAct/BioGRID) [PMID 31980649]; MAPT (IntAct) [PMID 35063084]; MCC (BioGRID) [PMID 33961781]; MIER2 (IntAct/BioGRID) [PMID 26186194, 28514442, 33961781]; MTDH (BioGRID) [PMID 22199357]; NBEA (BioGRID) [PMID 33961781]; NCKAP5 (BioGRID) [PMID 33961781]; NHLRC2 (BioGRID) [PMID 30397336]; NTRK1 (BioGRID) [PMID 25921289]; NUAK2 (IntAct/BioGRID) [PMID 32707033]; NUFIP2 (IntAct/BioGRID) [PMID 27173435]; PAGE1 (BioGRID) [PMID 33961781]; PRKN (BioGRID) [PMID 35256949].
AGAP3 interacts with PRNP (IntAct/BioGRID) [PMID 29791485]; RABEP2 (BioGRID) [PMID 33961781]; RACGAP1 (IntAct/BioGRID) [PMID 32203420]; RYBP (IntAct) [PMID 34316702]; S100B (BioGRID) [PMID 33961781]; SKIDA1 (BioGRID) [PMID 33961781]; SLC31A1 (BioGRID) [PMID 33961781]; SPANXN2 (BioGRID) [PMID 33961781]; STAT1 (BioGRID) [PMID 32123171]; STIP1 (BioGRID) [PMID 33239621]; TANC1 (BioGRID) [PMID 35271311]; TANC2 (BioGRID) [PMID 33961781]; TNFRSF1B (BioGRID) [PMID 33961781]; TOP3B (BioGRID) [PMID 35748872]; TRIM25 (BioGRID) [PMID 29117863]; TRIM67 (BioGRID) [PMID 36215168]; TSC22D3 (IntAct/BioGRID) [PMID 27173435]; UBE2O (BioGRID) [PMID 35271311, 36273042]; UPF1 (BioGRID) [PMID 35831314]; YWHAB (IntAct/BioGRID) [PMID 24255178]; YWHAE (IntAct/BioGRID) [PMID 36931259]; YWHAG (IntAct/BioGRID) [PMID 28514442, 33961781, 36931259]; YWHAH (IntAct/BioGRID) [PMID 36931259]; ZCCHC10 (BioGRID) [PMID 33961781]; ZRANB1 (BioGRID) [PMID 35944360].